Organism: Homo sapiens
Source: Harmonizome dataset COMPARTMENTS Text-mining Protein Localization Evidence Scores
Set type: cellular component
Association: protein-cellular component associations from automated text-mining of biomedical literature
Measurement: association by text-mining

Genes (86):
PPBPP1, LIM2, WFDC13, CALR, PPBP, PPP1R14A, CLEC2A, NET1, C1GALT1, VAX1, OSBP2, GUSB, CCT8, A4GALT, MGAT1, POFUT1, PAOX, LUZP6, SLC10A3, IRX2-DT, SHKBP1, EFS, AKTIP, IRF6, SKAP2,
FGD1, ATP12A, ATP4A, CLNS1A, EDF1, FNDC3A, SIX5, KCNIP4, SUB1, FABP9, HBP1, CALD1, SLC6A1, FAU, DNAH8, STRA8, CPM, MGAM, ME2, CD34, TCIRG1, ATP6V0A2, PHGDH, GSR, SYCP1,
GIPC1, SNRNP200, ME1, RIMS1, TNNT1, SOD1, PGR, MACF1, USP9X, MLANA, MAP4, TP63, ME3, CA8, PTGDR, DDX47, TST, OSBP, GYPA, KARS1, MDH2, SOD2, MDH1, KDELR1, AGPS,
PRM1, TFE3, ACP3, DBI, PDGFB, NTF4, MAP2, MAPT, HSPA4, SELENOS, CAT

Gene list: symplast
The interconnected cell membranes and intracellular regions of a plant. The interconnections occur via the plasmodesmata. (Gene Ontology, GO_0055044)
